# mitochondrial complex IV deficiency nuclear type 16

Organism: Xenopus tropicalis
Source: Alliance of Genome Resources disease annotations
Evidence codes: IEA electronic annotation

A COX deficiency, benign infantile mitochondrial myopathy that has material basis in homozygous mutation in the COX4I1 gene on chromosome 16q24.1.

Associated genes (1):
- cox4i1 (cytochrome c oxidase subunit IV isoform 1): implicated via orthology, IEA based on COX4I1 (Hsa)

Identifier: DOID:0070501
Synonyms: COX4I1-RELATED CONDITION; MC4DN16
Parent terms: is a autosomal recessive disease; is a COX deficiency, benign infantile mitochondrial myopathy
